Organism: Sus scrofa
Source: Gene Ontology annotations
Aspect: biological process
Evidence codes: IEA electronic annotation

Genes annotated directly (1):
- ITGB3 (integrin subunit beta 3): involved in, IEA

Further genes annotated to more specific terms (1):
- SNCA (synuclein alpha)

GO term: regulation of serotonin uptake
Any process that modulates the frequency, rate or extent of the directed movement of the monoamine neurotransmitter serotonin into a cell.
Identifier: GO:0051611
Synonyms: regulation of 5-HT uptake; regulation of 5-hydroxytryptamine uptake; regulation of 5HT uptake; regulation of serotonin import
Parent terms: is a regulation of neurotransmitter uptake
Regulates: regulates serotonin uptake
Child terms with annotated genes: negative regulation of serotonin uptake (1)
